lansoprazole
Homo sapiens, DrugCentral

Targets (9):
- ATP4A (ATPase H+/K+ transporting subunit alpha): inhibitor; mechanism of action; transporter
- ATP4B (ATPase H+/K+ transporting subunit beta): inhibitor; mechanism of action; transporter
- CYP2C19 (cytochrome P450 family 2 subfamily C member 19): pIC50 6.473; enzyme
- CYP2D6 (cytochrome P450 family 2 subfamily D member 6 (gene/pseudogene)): pIC50 5.275; enzyme
- DDAH1 (dimethylarginine dimethylaminohydrolase 1): pIC50 4.29; enzyme
- ENGASE (endo-beta-N-acetylglucosaminidase): pIC50 4.61; enzyme
- FASN (fatty acid synthase): pKi 5.28; enzyme
- MAPT (microtubule associated protein tau): pKi 8.6; structural
- PHOSPHO1 (phosphoethanolamine/phosphocholine phosphatase 1): pIC50 6.36; enzyme
